Compound: PD129140
Species: Homo sapiens
Database: Probes & Drugs

Targets (5):
- SSTR1 (somatostatin receptor 1): biochemical pActivity 6.89
- SSTR2 (somatostatin receptor 2): biochemical pActivity 8.74; cellular pActivity 7.66
- SSTR3 (somatostatin receptor 3): biochemical pActivity 7.39
- SSTR4 (somatostatin receptor 4): biochemical pActivity 6.85
- SSTR5 (somatostatin receptor 5): biochemical pActivity 8.68; cellular pActivity 7.47
